euthyroid sick syndrome
Danio rerio, Alliance of Genome Resources disease annotations

Conditions of abnormal THYROID HORMONES release in patients with apparently normal THYROID GLAND during severe systemic illness, physical TRAUMA, and psychiatric disturbances. It can be caused by the loss of endogenous hypothalamic input or by exogenous drug effects. The most common abnormality results in low T3 THYROID HORMONE with progressive decrease in THYROXINE; (T4) and TSH. Elevated T4 with normal T3 may be seen in diseases in which THYROXINE-BINDING GLOBULIN synthesis and release are increased.

Identifier: DOID:2856
Synonyms: euthyroid sick syndromes; High T4 Syndrome; High T4 Syndromes; Low T3 and Low T4 Syndrome; Low T3 High T4 Syndrome; Low T3 Low T4 Syndrome
Parent terms: is a syndrome; is a thyroid gland disease
Evidence codes: IEA electronic annotation

Associated genes (1):
- atp2a2a (ATPase sarcoplasmic/endoplasmic reticulum Ca2+ transporting 2a): marker via orthology, IEA based on Atp2a2 (Rno)
